Diphenylcyclopropenone CTD 00001385
Homo sapiens, Enrichr library DSigDB

Set type: genes related to a drug: targets, kinase assay hits, perturbation signatures and literature links
Resource: http://tanlab.ucdenver.edu/DSigDB/DSigDBv1.0/

Genes (18):
HSP90AA1, AR, CYP19A1, NR3C1, GMNN, MDM2, ESR1, VDR, HMOX1, MT2A, HTT, TDP1, TXN, PPARG, MAFF, HSPB1, MT1A, MDM4
